dendritic spine neck (GO:0044326)
Mus musculus, miEAA, GO Annotations indirect mature

microRNAs (18):
mmu-miR-410-3p, mmu-miR-344e-3p, mmu-miR-26a-5p, mmu-miR-343, mmu-miR-324-3p, mmu-miR-425-5p, mmu-miR-3473c, mmu-miR-19b-3p, mmu-miR-223-3p, mmu-miR-7b-5p, mmu-miR-24-3p, mmu-miR-9-5p, mmu-miR-30e-5p, mmu-miR-181a-5p, mmu-let-7b-5p, mmu-miR-344d-3p, mmu-miR-301b-3p, mmu-miR-340-5p
